Phenotype: utilization of carbon source: absent (D-glucose)
Species: Candida albicans SC5314
Database: Candida Genome Database phenotype annotations
Parent terms: is a utilization of carbon source: absent

Genes whose perturbation gives this phenotype (2):
- GPM1 (phosphoglycerate mutase): null, homozygous diploid, classical genetics, grows on ethanol and glycerol PMID:17959597
- KRE9 (Kre9p): null, homozygous diploid, classical genetics PMID:9707560
